Organism: Homo sapiens
Source: GenCC gene-disease validity submissions

Genes (1):
- DPP6 (dipeptidyl peptidase like 6): limited (autosomal dominant, Ambry Genetics)

Disease: ventricular fibrillation, paroxysmal familial, 2
Identifier: MONDO:0013063
